nucleobase-containing small molecule interconversion
Homo sapiens, Harmonizome dataset GO Biological Process Annotations 2023

The chemical reactions and pathways by which a nucleobase, nucleoside or nucleotide small molecule is synthesized from another nucleobase, nucleoside or nucleotide small molecule. (Gene Ontology, GO_0015949)

Link: http://amigo.geneontology.org/amigo/term/GO_0015949
Set type: biological process
Association: gene-biological process associations from curated gene annotations
Measurement: association by literature curation

Genes (8):
- AK1 (adenylate kinase 1)
- AK5 (adenylate kinase 5)
- GUK1 (guanylate kinase 1)
- CMPK1 (cytidine/uridine monophosphate kinase 1)
- AK2 (adenylate kinase 2)
- AK4 (adenylate kinase 4)
- GLRX (glutaredoxin)
- NUDT13 (nudix hydrolase 13)
